# proton-transporting ATPase activity, rotational mechanism

Organism: Canis lupus familiaris
Source: Gene Ontology annotations
Aspect: molecular function
Evidence codes: IBA biological aspect of ancestor; IEA electronic annotation

Enables the transfer of protons from one side of a membrane to the other by a rotational mechanism according to the reaction: ATP + H2O + 4 H+(in) => ADP + phosphate + 5 H+(out).

Genes annotated directly (4):
- ATP6V0D1 (ATPase H+ transporting V0 subunit d1): contributes to, IBA; IEA | enables, IEA
- A0A8I3NAN5: enables, IEA; IBA
- ATP6V1E2 (ATPase H+ transporting V1 subunit E2): enables, IEA; IBA
- ATP6V1E1 (ATPase H+ transporting V1 subunit E1): enables, IEA; IBA

Genes annotated directly: contributes to, IBA | enables, IEA (10):
ATP6V0A4, ATP6V1D, A0A8I3PBP9, ATP6V0A2, ATP6V0D2, A0A8I3PSX8, ATP6V1A, TCIRG1, LOC102152234, ATP6V0E1

Genes annotated directly: enables, IEA (15):
- A0A8I3N6N7
- A0A8I3NXR6
- A0A8I3PF02
- ATP6V0A1 (ATPase H+ transporting V0 subunit a1)
- ATP6V0B (ATPase H+ transporting V0 subunit b)
- ATP6V0C (ATPase H+ transporting V0 subunit c)
- ATP6V1B1 (ATPase H+ transporting V1 subunit B1)
- ATP6V1B2 (ATPase H+ transporting V1 subunit B2)
- ATP6V1C1 (ATPase H+ transporting V1 subunit C1)
- ATP6V1C2 (ATPase H+ transporting V1 subunit C2)
- ATP6V1F (ATPase H+ transporting V1 subunit F)
- ATP6V1G1 (ATPase H+ transporting V1 subunit G1)
- ATP6V1G2 (ATPase H+ transporting V1 subunit G2)
- ATP6V1G3 (ATPase H+ transporting V1 subunit G3)
- ATP6V1H (ATPase H+ transporting V1 subunit H)

Identifier: GO:0046961
Synonyms: hydrogen ion transporting ATPase activity, rotational mechanism
Parent terms: is a proton transmembrane transporter activity; is a ATPase-coupled monoatomic cation transmembrane transporter activity; is a ATPase activity, coupled to transmembrane movement of ions, rotational mechanism
